Lipid Metabolism Disorder
Homo sapiens, miEAA, HMDD precursor

microRNAs (5):
hsa-mir-122, hsa-mir-143, hsa-mir-33a, hsa-mir-33b, hsa-mir-370
